ASCL1 (achaete-scute family bHLH transcription factor 1)
Homo sapiens, ChEA3 tissue library, upper GI

Content: genes co-expressed with the factor in samples of this tissue

Co-expressed genes (300):
FBP1 DCX PHOX2B STMN4 BEX1 CADM1 VSTM2L PKIA TUBB2B DLX5 ELAVL4 TMEM178B UCHL1 TUBA1A RAMP1 TLX3 MYEF2 NELL2 TUBB3 SCG3 DYNC1I2 SCG5 DLX2 PRPH ELAVL3
BEX2 RTN3 DPYSL2 CCDC112 ANK2 GAP43 GNG3 FAIM2 ENO2 SATB1 RAB3C RTN1 NOL4L RAB6B BUB3 BICD1 TUBB2A FAXC TSPAN7 DOCK10 CTTNBP2 DPYSL4 SEPTIN6 SH2D3C NICOL1
RND2 HOXD3 CHRNA7 INA GAL3ST3 RP3-384D21.2 CLASP2 GRIA2 MAB21L1 RAB3A CHRNA3 DIRAS2 CD200 MLLT11 SGIP1 CNTNAP2 HMX2 CKS1BP7 MARCKSL1 LSAMP CHRNB3 GPR22 DLL3 RP11-329N22.2 DLX1
FNBP1L APLP1 DSCAM RAPGEF6 NOL4 PHF21B SYT1 TMEM59L CALM2 ADCYAP1 STXBP1 SNAP25 PTMA PHOX2A ZNF704 NECTIN3 QDPR FIMP1 SARAF TAGLN3 ZMIZ1 DNAJC19P1 RP11-820I16.2 CELF4 PABPC1P7
AC005014.5 GET1 AC073069.2 CHORDC2P PABPC1P8 OLFM1 RP11-1281K21.1 FLOT1 DMRTC1 RP11-241F15.7 SULT4A1 PAPOLB SLIT1 SOBP FXYD7 PCSK1N XKR6 KNOP1P4 CRMP1 HOXB3 DPYSL3 RGS11 PTPRG SYT6 NSG1
NUP93 OLFM2 ATL1 IFI44 RP11-231N9.1 ZPR1P1 NUDT10 TMTC4 SRP14 CCDC184 GAL CRIP2 GMEB1 STMN2 NCOA7 TCF4 SCX ATP6V1G2 CPLX2 GNAO1 SHISA4 HRK AKAP6 ARHGEF7 ARG2
SH3GL2 PPP1R3E DTD1 CHRNA5 SLC5A7 SV2B FGF13 MAP1B ST8SIA3 CXXC4 AP1S2 ARHGDIG C14orf132 SYT11 HMGB1P21 GPR19 C2orf80 CNTNAP4 INPP5J ANTKMT NNAT PAK3 CALM1 DYNLT1 TAC1
MCRIP1 UNC79 RPL21P132 RP11-75L1.2 TM6SF2 ATCAY PAK5 MYT1L CMTM2 RUSC1 STMN1 CCDC61 KIAA0408 RPL9P18 PTMAP1 PIRT DLG2 MAGI2 TRAPPC14 CTB-95D12.1 RTN4 NACAD MAPT KIF21A MYT1
BMERB1 AMIGO1 NPM1P41 LRRN2 ZNF536 FMO6P SUGT1P2 DNAAF19 HMGB1P31 RETREG2 NKAIN1 CHRNB4 MTMR6 H3-3A BEX4 CRB3P1 KCNIP4 TRIM42 FMN2 CCDC82 RP11-32B5.2 RUNDC3B CELF3 RPL30P2 DMRTC1B
RP11-545J16.1 VAMP2 NRXN2 ARL9 PODXL2 RPS15AP5 PCLO TMSB10 RP11-715J22.1 AF165138.7 OR6C71P DEFB122 FRY TMEM200C BSCL2 HAND2 TAC3 DIXDC1 CAMK2N1 NSD3 CELF5 ZNF528 GRM8 PLPPR5 MEIS1
L1CAM SMIM18 TMEM169 SRCIN1 HEBP2 MACIR OR5P3 KIF1A TBX21 RBMS3 NRBP2 RP11-691N7.6 SVOP OSTN C2CD4D PRIMA1 CTD-2331H12.8 PDE4B FBXO41 CYFIP2 NDRG4 CTNND2 JAKMIP1 TSTD1 CALCB
NAP1L2 LUC7L3 CHRNA1 RNF34 ASXL3 RHOXF2 PNLDC1 CNGB1 RIMS1 PCDHGB2 SLC30A10 TMEM160 KCNQ5 EIF1B RABAC1 CRTC1 AC109829.1 BASP1 NDUFB6 CACNA2D1 SNRPN SOX4 CTNNA2 NPDC1 DLX6
